# Myocardium Hypertrophy MP:0010633

Organism: Mus musculus
Source: Enrichr library MGI Mammalian Phenotype Level 4 2024
Set type: genes associated with a phenotype
Resource: http://www.informatics.jax.org/

Genes (9):
Alpk3 Synm Col1a1 Cmtm3 Asxl3 Dusp14 Myh6 Cryab Pepd
